glycoprotein catabolic process (GO:0006516)
Mus musculus, miEAA, GO Annotations indirect mature

microRNAs (18):
- mmu-miR-1192
- mmu-miR-1264-3p
- mmu-miR-15a-5p
- mmu-miR-1839-5p
- mmu-miR-297b-3p
- mmu-miR-3064-3p
- mmu-miR-329-3p
- mmu-miR-34b-5p
- mmu-miR-362-3p
- mmu-miR-376c-3p
- mmu-miR-466a-3p
- mmu-miR-466d-3p
- mmu-miR-466e-3p
- mmu-miR-466n-3p
- mmu-miR-467g
- mmu-miR-495-3p
- mmu-miR-669f-3p
- mmu-miR-669m-3p
